Organism: Homo sapiens
Source: ChEA3 tissue library, circulatory
Content: genes co-expressed with the factor in samples of this tissue

Co-expressed genes (300):
GOLGA5, AGA, RP11-266K4.1, RP11-111K18.1, RP11-27I1.4, LIMA1, FAM218A, OPTN, CFAP43, JRKL, FAP, GSPT2, DNAJC1, ZNF625-ZNF20, RP11-65B7.2, PTX3, TPM4, KRCC1, TIGD2, TIMM8AP1, ZNF287, DPP4, C8orf48, PRPF18, NPR3,
FKBP9, ZKSCAN8P1, FIP1L1, RRAS2, BBS12, MAGEF1, UBXN8, ZNF343, XPOT, DNAJC25, DNAI3, SLC35B3, KYAT3, LACC1, IMPACT, NKAPL, PABPC5, MYH15, RAD23B, AC016577.1, IFTAP, FST, NUDT12, AC108463.2, RP11-611L7.2,
STX18, CCDC136, ZSCAN26, ZNF879, CRABP2, ZMAT4, KIAA0753, IFT70B, PIERCE2, SLC39A6, OSTC, GARS1, ADO, FER1L6, ANKRA2, AC090094.1, HSD11B1, TIMMDC1, REXO2, RAB3GAP1, ADAMTS3, STAMBP, OLFML3, ANXA5, TTC8,
RP11-453E17.3, EXOC1, TXNRD3, IKBIP, DORIP1, AL022397.1, ACP1, NBR1, TIGD7, LRRC17, SLC25A43, ZNF502, PARP3, GLT8D1, FSIP1, IQUB, SGCE, SPTLC1, BBS7, SPESP1, CFAP58, IFT70A, SPIN3, CATSPERE, GORAB,
ADH5, MORF4L2, PLPP6, CARS1, OPN1SW, C21orf140, IFT57, MINPP1, AC009237.11, RP11-50E11.2, INHA, VTI1B, RAB10, POLR3D, LPAR1, ENOX1, HEPH, PARN, FUT8, CTC-471F3.5, FAF2, ANKRD13A, IFT46, RDH14, PIGCP1,
ZKSCAN7, CALU, CTD-3018O17.5, CXCL6, ITGB1, RP11-397J20.1, CRMP1, USP40, DCAF6, ADPRM, PTER, RP11-611O2.3, LAMC1, GPR176, AVEN, RP11-195C7.3, ADAMTS6, TCEAL8, EIF2S2, COPB2, EIF3EP1, PFN4, NOXRED1, STRADB, P4HA1,
RTL3, LMAN1, SCG5, ATP2C1, C1QL3, ATF4, LRRC15, FRMPD4, RPL13AP5, CCDC89, FBXW8, CCL11, SNX24, TWF1, TMEM254, BMI1, RP11-562I5.2, MSX2, IL36RN, ALG2, RP11-1212A22.4, EDA2R, TBL2, RWDD2A, RAB9A,
NPTN, PCYT1A, STX2, NPY4R2, NEK11, GOLGA8Q, CDKL4, ADAM9, LURAP1L, STEAP1, TMSB4XP6, CBX3P2, ZNF596, ASAH2, DDX42, PJVK, ERCC5, SCFD1, ATE1OSP, CALHM5, MAP2K4, RP11-466H18.1, NUB1, MICU2, EID1,
SARS1, SDAD1, AP4E1, AP3B1, MINDY3, C22orf46P, ARL1, SLC13A3, YAE1, SYNC, MAP3K7, IL36B, PPIB, GLIPR1, WDR44, RMND1, SRP54, FGF7, RPS6KC1, ST3GAL1, WASHC2A, TIGD6, LINC02693, C1S, SUCLG2,
IL20RB, LARP6, RP11-1277A3.2, CPSF3, COMMD3-BMI1, TLCD4-RWDD3, GBE1, DEFB109D, GOLGA1, MAP6, COL5A2, TRAFD1, AKAP3, UTP25, BDH2, CTSO, DARS1, PRR16, PAPPA2, UGGT2, SETD3, PTPN9, SELENOF, BIVM-ERCC5, ALKBH3,
AC026348.1, RWDD4, LZTFL1, CPS1, MSANTD4, TSEN15, ZNF222, FERMT2, URI1, GUCY2F, RNF20, CDK20, THNSL1, SEMA3E, PIGK, DEPDC7, GOPC, ANKRD31, ZSCAN23, CCDC80, TUSC3, BNIP3, ADGRF4, ALDH1L2, ITGB1P1,
PF4V1, TPBG, SLC66A3, GLT8D2, EBAG9, SH2D4A, GTF2H1, DDR2, NARS1, NUDT11, ACOX2, VPS41, SPATS2L, SUPT3H, PRDX4, LRIF1, BBS10, IL24, PANX1, RAB23, OR52A5, UST, EIF4E2, EXT2, FERRY3

Transcription factor: ZNF311 (zinc finger protein 311)
